Tetramorium bicarinatum: curated Gene Ontology annotations
Source: UniProt-GOA
Evidence codes: EXP inferred from experiment; IDA direct assay; ISS sequence or structural similarity

extracellular region (cellular component, GO:0005576)
- A0A6M3Z9I6 (U8-myrmicitoxin-Tb1a): located in, IDA PMID:30149710
- A0A6M3Z541 (U13-myrmicitoxin-Tb1a): located in, IDA PMID:30149710
- A0A6M3Z4L2 (U15-myrmicitoxin-Tb1b): located in, IDA PMID:30149710
- A0A088SG62 (U-myrmicitoxin(01)-Tb2a): located in, EXP PMID:22960382
- A0A6M6RE84 (U17-myrmicitoxin-Tb1a): located in, IDA PMID:30149710
- P0DSI5 (U7-myrmicitoxin-Tb1a): located in, EXP PMID:30149710
- A0A6M6RCT2 (U17-MYRTX-Tb1b): located in, IDA PMID:30149710
- W8GNV3 (M-myrmicitoxin(01)-Tb1a): located in, EXP PMID:22960382
- A0A6M3Z9M0 (U12-MYRTX-Tb1a): located in, IDA PMID:30149710
- A0A6M6R9P3 (U17-MYRTX-Tb1g): located in, IDA PMID:30149710
- A0A6M3Z4E7 (U14-myrmicitoxin-Tb1a): located in, IDA PMID:30149710
- A0A6M6R9M4 (U17-myrmicitoxin-Tb1f): located in, IDA PMID:30149710
- A0A6M3Z7F7 (U15-MYRTX-Tb1a): located in, IDA PMID:30149710
- A0A6M3Z554 (U11-myrmicitoxin-Tb1a): located in, IDA PMID:30149710
- A0A6M3Z568 (U16-MYRTX-Tb1a): located in, IDA PMID:30149710
- P0DQZ3 (Waprin-like protein): located in, ISS
- A0A6M3Z4D9 (U10-myrmicitoxin-Tb1a): located in, IDA PMID:30149710
- A0A6M6RIV0 (U17-MYRTX-Tb1d): located in, IDA PMID:30149710
- A0A6M6RA65 (U17-MYRTX-Tb1c): located in, IDA PMID:30149710
- A0A6M3Z4R1 (U3-myrmicitoxin-Tb1a): located in, IDA PMID:30149710
- A0A6M6RBY9 (U17-MYRTX-Tb1h): located in, IDA PMID:30149710
- A0A6M3Z526 (U9-MYRTX-Tb1a): located in, IDA PMID:30149710
- A0A6M3Z4D6 (U6-MYRTX-Tb1a): located in, IDA PMID:30149710
- P0DSI4 (U4-myrmicitoxin-Tb1a): located in, IDA PMID:30149710
- A0A6M3Z4R4 (U2-myrmicitoxin-Tb1a): located in, IDA PMID:30149710
- A0A6M6RP72 (U17-MYRTX-Tb1e): located in, IDA PMID:30149710
